GO term: transcription preinitiation complex assembly
Species: Aspergillus nidulans FGSC A4
Database: Gene Ontology annotations
Description: The formation of a large multiprotein-DNA complex that self-assembles on gene promoter through the sequential recruitment of the general initiation factors that compose the preinitiation complex (PIC). The PIC engages the RNA polymerase on its DNA template strand and sparks polymerization of the first few RNA nucleotides.
Identifier: GO:0070897
Synonyms: DNA-dependent transcriptional preinitiation complex assembly; DNA-templated transcriptional preinitiation complex assembly
Parent terms: is a protein-DNA complex assembly; part of DNA-templated transcription initiation
Child terms with annotated genes: RNA polymerase I preinitiation complex assembly (3); RNA polymerase II preinitiation complex assembly (11); RNA polymerase III preinitiation complex assembly (1)
Aspect: biological process
Evidence codes: IEA electronic annotation

Genes annotated directly (2):
- ANIA_04928 (transcription factor TFIIB): involved in, IEA
- ANIA_03116 (transcription factor TFIIIB subunit BRF1): involved in, IEA

Further genes annotated to more specific terms (14):
- ANIA_00794 (chromatin modification protein)
- ANIA_01353 (putative transcription initiation factor TFIID subunit 13)
- ANIA_02283 (DNA-directed RNA polymerase I subunit RPA49)
- ANIA_02769 (putative transcription initiation factor TFIID subunit 12)
- ANIA_03907 (histone acetyltransferase)
- ANIA_05921 (uncharacterized protein)
- ANIA_06575 (transcription factor TFIIIB subunit BDP1)
- ANIA_07559 (transcription initiation factor TFIID subunit 7 family protein)
- ANIA_08232 (TATA-binding protein-associated factor TAF6)
- ANIA_10501 (TFIIB-type zinc finger domain-containing protein)
- ANIA_11056 (transcription initiation factor TFIID subunit 11 family protein)
- nctB (negative cofactor 2 transcription regulator complex subunit NCB2)
- nut1 (putative RNA polymerase II mediator complex subunit Nut1)
- toa2
